Organism: Homo sapiens
Source: GTRD 20.06 (part 4 of 9)
Method: at least one ChIP-seq meta-cluster of the factor in the promoter, -1000 to +100 bp from the transcription start site

Bound genes, continued:
ENSG00000244490, ENSG00000244513, ENSG00000244541, ENSG00000244560, ENSG00000244573, ENSG00000244604, ENSG00000244619, ENSG00000244627, ENSG00000244641, ENSG00000244642, ENSG00000244649, ENSG00000244668, ENSG00000244676, ENSG00000244723, ENSG00000244743, ENSG00000244879, ENSG00000245059, ENSG00000245112, ENSG00000245156, ENSG00000245281, ENSG00000245322, ENSG00000245330, ENSG00000245385, ENSG00000245468, ENSG00000245526,
ENSG00000245552, ENSG00000245694, ENSG00000245750, ENSG00000245768, ENSG00000245904, ENSG00000245910, ENSG00000245958, ENSG00000246095, ENSG00000246100, ENSG00000246250, ENSG00000246263, ENSG00000246323, ENSG00000246334, ENSG00000246448, ENSG00000246560, ENSG00000246596, ENSG00000246627, ENSG00000246877, ENSG00000246889, ENSG00000246982, ENSG00000247199, ENSG00000247317, ENSG00000247324, ENSG00000247373, ENSG00000247381,
ENSG00000247570, ENSG00000247699, ENSG00000247735, ENSG00000248015, ENSG00000248050, ENSG00000248092, ENSG00000248101, ENSG00000248121, ENSG00000248127, ENSG00000248222, ENSG00000248235, ENSG00000248275, ENSG00000248278, ENSG00000248283, ENSG00000248290, ENSG00000248334, ENSG00000248336, ENSG00000248337, ENSG00000248340, ENSG00000248347, ENSG00000248350, ENSG00000248375, ENSG00000248394, ENSG00000248409, ENSG00000248503,
ENSG00000248511, ENSG00000248517, ENSG00000248564, ENSG00000248587, ENSG00000248641, ENSG00000248668, ENSG00000248716, ENSG00000248717, ENSG00000248725, ENSG00000248727, ENSG00000248840, ENSG00000248861, ENSG00000248867, ENSG00000248884, ENSG00000248903, ENSG00000248925, ENSG00000248926, ENSG00000248993, ENSG00000248996, ENSG00000249019, ENSG00000249028, ENSG00000249069, ENSG00000249085, ENSG00000249112, ENSG00000249116,
ENSG00000249129, ENSG00000249141, ENSG00000249176, ENSG00000249189, ENSG00000249209, ENSG00000249240, ENSG00000249249, ENSG00000249266, ENSG00000249330, ENSG00000249345, ENSG00000249359, ENSG00000249360, ENSG00000249406, ENSG00000249421, ENSG00000249494, ENSG00000249539, ENSG00000249565, ENSG00000249572, ENSG00000249599, ENSG00000249617, ENSG00000249649, ENSG00000249650, ENSG00000249661, ENSG00000249669, ENSG00000249673,
ENSG00000249679, ENSG00000249738, ENSG00000249740, ENSG00000249741, ENSG00000249755, ENSG00000249773, ENSG00000249786, ENSG00000249790, ENSG00000249840, ENSG00000249846, ENSG00000249898, ENSG00000249920, ENSG00000249955, ENSG00000249973, ENSG00000249996, ENSG00000250030, ENSG00000250031, ENSG00000250061, ENSG00000250114, ENSG00000250115, ENSG00000250129, ENSG00000250159, ENSG00000250162, ENSG00000250222, ENSG00000250238,
ENSG00000250247, ENSG00000250264, ENSG00000250282, ENSG00000250299, ENSG00000250309, ENSG00000250316, ENSG00000250325, ENSG00000250339, ENSG00000250343, ENSG00000250348, ENSG00000250349, ENSG00000250357, ENSG00000250362, ENSG00000250385, ENSG00000250411, ENSG00000250432, ENSG00000250448, ENSG00000250507, ENSG00000250517, ENSG00000250519, ENSG00000250522, ENSG00000250535, ENSG00000250538, ENSG00000250560, ENSG00000250600,
ENSG00000250613, ENSG00000250622, ENSG00000250634, ENSG00000250644, ENSG00000250645, ENSG00000250654, ENSG00000250666, ENSG00000250678, ENSG00000250684, ENSG00000250727, ENSG00000250731, ENSG00000250749, ENSG00000250762, ENSG00000250770, ENSG00000250790, ENSG00000250850, ENSG00000250885, ENSG00000250900, ENSG00000250910, ENSG00000250914, ENSG00000250921, ENSG00000250938, ENSG00000250968, ENSG00000250979, ENSG00000250986,
ENSG00000251015, ENSG00000251038, ENSG00000251066, ENSG00000251101, ENSG00000251112, ENSG00000251123, ENSG00000251131, ENSG00000251151, ENSG00000251161, ENSG00000251184, ENSG00000251187, ENSG00000251204, ENSG00000251209, ENSG00000251279, ENSG00000251285, ENSG00000251298, ENSG00000251322, ENSG00000251333, ENSG00000251348, ENSG00000251357, ENSG00000251396, ENSG00000251405, ENSG00000251445, ENSG00000251450, ENSG00000251455,
ENSG00000251461, ENSG00000251483, ENSG00000251485, ENSG00000251508, ENSG00000251513, ENSG00000251521, ENSG00000251535, ENSG00000251537, ENSG00000251550, ENSG00000251569, ENSG00000251583, ENSG00000251593, ENSG00000251604, ENSG00000251635, ENSG00000251661, ENSG00000251670, ENSG00000251675, ENSG00000252045, ENSG00000252139, ENSG00000252211, ENSG00000252580, ENSG00000252839, ENSG00000252850, ENSG00000252870, ENSG00000253047,
ENSG00000253111, ENSG00000253120, ENSG00000253133, ENSG00000253135, ENSG00000253173, ENSG00000253196, ENSG00000253216, ENSG00000253218, ENSG00000253234, ENSG00000253244, ENSG00000253257, ENSG00000253258, ENSG00000253264, ENSG00000253266, ENSG00000253319, ENSG00000253320, ENSG00000253341, ENSG00000253364, ENSG00000253379, ENSG00000253383, ENSG00000253390, ENSG00000253394, ENSG00000253395, ENSG00000253428, ENSG00000253429,
ENSG00000253438, ENSG00000253439, ENSG00000253445, ENSG00000253477, ENSG00000253480, ENSG00000253483, ENSG00000253535, ENSG00000253541, ENSG00000253549, ENSG00000253552, ENSG00000253553, ENSG00000253563, ENSG00000253567, ENSG00000253582, ENSG00000253603, ENSG00000253606, ENSG00000253618, ENSG00000253639, ENSG00000253653, ENSG00000253669, ENSG00000253676, ENSG00000253677, ENSG00000253688, ENSG00000253695, ENSG00000253698,
ENSG00000253702, ENSG00000253720, ENSG00000253771, ENSG00000253799, ENSG00000253817, ENSG00000253819, ENSG00000253852, ENSG00000253853, ENSG00000253865, ENSG00000253882, ENSG00000253884, ENSG00000253893, ENSG00000253908, ENSG00000253912, ENSG00000253913, ENSG00000253917, ENSG00000253919, ENSG00000253924, ENSG00000253940, ENSG00000253954, ENSG00000253968, ENSG00000253980, ENSG00000253981, ENSG00000254010, ENSG00000254027,
ENSG00000254045, ENSG00000254064, ENSG00000254065, ENSG00000254067, ENSG00000254105, ENSG00000254119, ENSG00000254140, ENSG00000254151, ENSG00000254190, ENSG00000254213, ENSG00000254223, ENSG00000254233, ENSG00000254275, ENSG00000254286, ENSG00000254320, ENSG00000254332, ENSG00000254333, ENSG00000254336, ENSG00000254348, ENSG00000254363, ENSG00000254406, ENSG00000254427, ENSG00000254428, ENSG00000254447, ENSG00000254479,
ENSG00000254481, ENSG00000254483, ENSG00000254487, ENSG00000254502, ENSG00000254518, ENSG00000254522, ENSG00000254553, ENSG00000254554, ENSG00000254590, ENSG00000254607, ENSG00000254610, ENSG00000254635, ENSG00000254670, ENSG00000254678, ENSG00000254680, ENSG00000254692, ENSG00000254699, ENSG00000254706, ENSG00000254719, ENSG00000254727, ENSG00000254728, ENSG00000254732, ENSG00000254733, ENSG00000254760, ENSG00000254762,
ENSG00000254779, ENSG00000254791, ENSG00000254798, ENSG00000254800, ENSG00000254812, ENSG00000254843, ENSG00000254854, ENSG00000254860, ENSG00000254887, ENSG00000254924, ENSG00000254929, ENSG00000254949, ENSG00000254966, ENSG00000254973, ENSG00000254979, ENSG00000254984, ENSG00000254988, ENSG00000255045, ENSG00000255050, ENSG00000255051, ENSG00000255054, ENSG00000255073, ENSG00000255085, ENSG00000255091, ENSG00000255093,
ENSG00000255104, ENSG00000255111, ENSG00000255115, ENSG00000255121, ENSG00000255136, ENSG00000255139, ENSG00000255144, ENSG00000255145, ENSG00000255159, ENSG00000255166, ENSG00000255182, ENSG00000255193, ENSG00000255198, ENSG00000255234, ENSG00000255236, ENSG00000255254, ENSG00000255291, ENSG00000255292, ENSG00000255309, ENSG00000255326, ENSG00000255330, ENSG00000255339, ENSG00000255369, ENSG00000255409, ENSG00000255432,
ENSG00000255439, ENSG00000255441, ENSG00000255507, ENSG00000255508, ENSG00000255513, ENSG00000255515, ENSG00000255517, ENSG00000255533, ENSG00000255551, ENSG00000255552, ENSG00000255568, ENSG00000255575, ENSG00000255581, ENSG00000255585, ENSG00000255595, ENSG00000255606, ENSG00000255642, ENSG00000255663, ENSG00000255666, ENSG00000255669, ENSG00000255679, ENSG00000255704, ENSG00000255725, ENSG00000255730, ENSG00000255790,
ENSG00000255835, ENSG00000255864, ENSG00000255872, ENSG00000255875, ENSG00000255909, ENSG00000255916, ENSG00000255921, ENSG00000255949, ENSG00000255966, ENSG00000255992, ENSG00000256007, ENSG00000256028, ENSG00000256030, ENSG00000256044, ENSG00000256073, ENSG00000256083, ENSG00000256100, ENSG00000256108, ENSG00000256164, ENSG00000256167, ENSG00000256176, ENSG00000256206, ENSG00000256248, ENSG00000256276, ENSG00000256311,
ENSG00000256343, ENSG00000256349, ENSG00000256350, ENSG00000256351, ENSG00000256371, ENSG00000256377, ENSG00000256407, ENSG00000256424, ENSG00000256448, ENSG00000256464, ENSG00000256500, ENSG00000256514, ENSG00000256557, ENSG00000256566, ENSG00000256591, ENSG00000256594, ENSG00000256615, ENSG00000256632, ENSG00000256633, ENSG00000256637, ENSG00000256646, ENSG00000256661, ENSG00000256708, ENSG00000256725, ENSG00000256742,
ENSG00000256774, ENSG00000256810, ENSG00000256825, ENSG00000256847, ENSG00000256861, ENSG00000256902, ENSG00000256925, ENSG00000256950, ENSG00000256953, ENSG00000256966, ENSG00000256982, ENSG00000257048, ENSG00000257052, ENSG00000257065, ENSG00000257070, ENSG00000257094, ENSG00000257126, ENSG00000257129, ENSG00000257135, ENSG00000257139, ENSG00000257155, ENSG00000257199, ENSG00000257221, ENSG00000257252, ENSG00000257271,
ENSG00000257287, ENSG00000257302, ENSG00000257303, ENSG00000257319, ENSG00000257327, ENSG00000257341, ENSG00000257355, ENSG00000257359, ENSG00000257379, ENSG00000257390, ENSG00000257433, ENSG00000257488, ENSG00000257489, ENSG00000257512, ENSG00000257520, ENSG00000257531, ENSG00000257539, ENSG00000257545, ENSG00000257576, ENSG00000257582, ENSG00000257622, ENSG00000257624, ENSG00000257643, ENSG00000257657, ENSG00000257666,
ENSG00000257668, ENSG00000257674, ENSG00000257683, ENSG00000257718, ENSG00000257767, ENSG00000257800, ENSG00000257808, ENSG00000257818, ENSG00000257830, ENSG00000257839, ENSG00000257847, ENSG00000257878, ENSG00000257883, ENSG00000257894, ENSG00000257921, ENSG00000257935, ENSG00000257953, ENSG00000257954, ENSG00000257985, ENSG00000258010, ENSG00000258017, ENSG00000258033, ENSG00000258038, ENSG00000258044, ENSG00000258048,
ENSG00000258051, ENSG00000258072, ENSG00000258082, ENSG00000258101, ENSG00000258120, ENSG00000258128, ENSG00000258130, ENSG00000258153, ENSG00000258186, ENSG00000258197, ENSG00000258202, ENSG00000258215, ENSG00000258230, ENSG00000258253, ENSG00000258256, ENSG00000258285, ENSG00000258288, ENSG00000258290, ENSG00000258304, ENSG00000258311, ENSG00000258325, ENSG00000258332, ENSG00000258373, ENSG00000258376, ENSG00000258380,
ENSG00000258384, ENSG00000258401, ENSG00000258404, ENSG00000258408, ENSG00000258425, ENSG00000258446, ENSG00000258457, ENSG00000258504, ENSG00000258507, ENSG00000258529, ENSG00000258531, ENSG00000258539, ENSG00000258560, ENSG00000258566, ENSG00000258568, ENSG00000258569, ENSG00000258570, ENSG00000258611, ENSG00000258615, ENSG00000258633, ENSG00000258636, ENSG00000258647, ENSG00000258653, ENSG00000258655, ENSG00000258656,
ENSG00000258658, ENSG00000258665, ENSG00000258666, ENSG00000258674, ENSG00000258675, ENSG00000258677, ENSG00000258679, ENSG00000258680, ENSG00000258685, ENSG00000258690, ENSG00000258691, ENSG00000258694, ENSG00000258704, ENSG00000258728, ENSG00000258741, ENSG00000258748, ENSG00000258754, ENSG00000258759, ENSG00000258777, ENSG00000258790, ENSG00000258810, ENSG00000258863, ENSG00000258881, ENSG00000258892, ENSG00000258895,
ENSG00000258924, ENSG00000258948, ENSG00000258957, ENSG00000258981, ENSG00000258982, ENSG00000258989, ENSG00000258998, ENSG00000258999, ENSG00000259003, ENSG00000259010, ENSG00000259031, ENSG00000259053, ENSG00000259054, ENSG00000259059, ENSG00000259060, ENSG00000259064, ENSG00000259066, ENSG00000259078, ENSG00000259080, ENSG00000259086, ENSG00000259098, ENSG00000259099, ENSG00000259115, ENSG00000259130, ENSG00000259132,
ENSG00000259155, ENSG00000259161, ENSG00000259164, ENSG00000259171, ENSG00000259205, ENSG00000259217, ENSG00000259235, ENSG00000259244, ENSG00000259251, ENSG00000259258, ENSG00000259275, ENSG00000259280, ENSG00000259285, ENSG00000259315, ENSG00000259316, ENSG00000259319, ENSG00000259339, ENSG00000259346, ENSG00000259347, ENSG00000259349, ENSG00000259354, ENSG00000259356, ENSG00000259363, ENSG00000259372, ENSG00000259375,
ENSG00000259404, ENSG00000259409, ENSG00000259413, ENSG00000259416, ENSG00000259424, ENSG00000259425, ENSG00000259433, ENSG00000259441, ENSG00000259457, ENSG00000259461, ENSG00000259467, ENSG00000259474, ENSG00000259475, ENSG00000259481, ENSG00000259489, ENSG00000259493, ENSG00000259498, ENSG00000259515, ENSG00000259521, ENSG00000259522, ENSG00000259531, ENSG00000259532, ENSG00000259557, ENSG00000259562, ENSG00000259564,
ENSG00000259565, ENSG00000259577, ENSG00000259579, ENSG00000259581, ENSG00000259591, ENSG00000259595, ENSG00000259609, ENSG00000259621, ENSG00000259630, ENSG00000259635, ENSG00000259641, ENSG00000259652, ENSG00000259669, ENSG00000259675, ENSG00000259677, ENSG00000259685, ENSG00000259687, ENSG00000259692, ENSG00000259700, ENSG00000259707, ENSG00000259709, ENSG00000259712, ENSG00000259717, ENSG00000259753, ENSG00000259774,
ENSG00000259784, ENSG00000259786, ENSG00000259788, ENSG00000259799, ENSG00000259826, ENSG00000259827, ENSG00000259843, ENSG00000259863, ENSG00000259917, ENSG00000259925, ENSG00000259943, ENSG00000259983, ENSG00000259984, ENSG00000260000, ENSG00000260005, ENSG00000260007, ENSG00000260018, ENSG00000260057, ENSG00000260081, ENSG00000260093, ENSG00000260101, ENSG00000260103, ENSG00000260109, ENSG00000260148, ENSG00000260156,
ENSG00000260157, ENSG00000260159, ENSG00000260170, ENSG00000260173, ENSG00000260213, ENSG00000260219, ENSG00000260233, ENSG00000260249, ENSG00000260261, ENSG00000260274, ENSG00000260275, ENSG00000260281, ENSG00000260282, ENSG00000260285, ENSG00000260290, ENSG00000260302, ENSG00000260342, ENSG00000260347, ENSG00000260350, ENSG00000260352, ENSG00000260382, ENSG00000260404, ENSG00000260430, ENSG00000260469, ENSG00000260475,
ENSG00000260479, ENSG00000260483, ENSG00000260493, ENSG00000260498, ENSG00000260519, ENSG00000260521, ENSG00000260526, ENSG00000260537, ENSG00000260549, ENSG00000260565, ENSG00000260571, ENSG00000260572, ENSG00000260584, ENSG00000260602, ENSG00000260608, ENSG00000260622, ENSG00000260641, ENSG00000260657, ENSG00000260669, ENSG00000260685, ENSG00000260714, ENSG00000260729, ENSG00000260735, ENSG00000260742, ENSG00000260774,
ENSG00000260776, ENSG00000260778, ENSG00000260782, ENSG00000260806, ENSG00000260874, ENSG00000260892, ENSG00000260899, ENSG00000260905, ENSG00000260908, ENSG00000260927, ENSG00000260992, ENSG00000261002, ENSG00000261017, ENSG00000261029, ENSG00000261054, ENSG00000261067, ENSG00000261071, ENSG00000261094, ENSG00000261130, ENSG00000261147, ENSG00000261202, ENSG00000261215, ENSG00000261220, ENSG00000261226, ENSG00000261227,
ENSG00000261242, ENSG00000261259, ENSG00000261303, ENSG00000261348, ENSG00000261349, ENSG00000261420, ENSG00000261423, ENSG00000261427, ENSG00000261431, ENSG00000261437, ENSG00000261439, ENSG00000261459, ENSG00000261471, ENSG00000261485, ENSG00000261487, ENSG00000261514, ENSG00000261553, ENSG00000261575, ENSG00000261595, ENSG00000261606, ENSG00000261612, ENSG00000261645, ENSG00000261691, ENSG00000261717, ENSG00000261793,
ENSG00000261804, ENSG00000261832, ENSG00000261863, ENSG00000261868, ENSG00000261884, ENSG00000261886, ENSG00000262001, ENSG00000262099, ENSG00000262140, ENSG00000262141, ENSG00000262294, ENSG00000262302, ENSG00000262304, ENSG00000262434, ENSG00000262481, ENSG00000262519, ENSG00000262583, ENSG00000262587, ENSG00000262633, ENSG00000262651, ENSG00000262660, ENSG00000262670, ENSG00000262728, ENSG00000262777, ENSG00000262810,
ENSG00000262879, ENSG00000262920, ENSG00000262953, ENSG00000263020, ENSG00000263063, ENSG00000263096, ENSG00000263212, ENSG00000263293, ENSG00000263307, ENSG00000263312, ENSG00000263370, ENSG00000263551, ENSG00000263585, ENSG00000263604, ENSG00000263606, ENSG00000263620, ENSG00000263627, ENSG00000263709, ENSG00000263731, ENSG00000263781, ENSG00000263809, ENSG00000263884, ENSG00000263917, ENSG00000263934, ENSG00000263958,
ENSG00000263963, ENSG00000264031, ENSG00000264066, ENSG00000264070, ENSG00000264093, ENSG00000264138, ENSG00000264148, ENSG00000264164, ENSG00000264187, ENSG00000264245, ENSG00000264289, ENSG00000264300, ENSG00000264341, ENSG00000264373, ENSG00000264435, ENSG00000264443, ENSG00000264458, ENSG00000264488, ENSG00000264527, ENSG00000264538, ENSG00000264545, ENSG00000264589, ENSG00000264630, ENSG00000264644, ENSG00000264668,
ENSG00000264714, ENSG00000264772, ENSG00000264834, ENSG00000264845, ENSG00000264860, ENSG00000264914, ENSG00000264920, ENSG00000264970, ENSG00000265008, ENSG00000265015, ENSG00000265028, ENSG00000265060, ENSG00000265099, ENSG00000265168, ENSG00000265179, ENSG00000265257, ENSG00000265342, ENSG00000265356, ENSG00000265421, ENSG00000265451, ENSG00000265460, ENSG00000265574, ENSG00000265698, ENSG00000265798, ENSG00000265799,
ENSG00000265883, ENSG00000265888, ENSG00000266009, ENSG00000266013, ENSG00000266036, ENSG00000266050, ENSG00000266117, ENSG00000266120, ENSG00000266149, ENSG00000266190, ENSG00000266202, ENSG00000266397, ENSG00000266441, ENSG00000266445, ENSG00000266473, ENSG00000266501, ENSG00000266527, ENSG00000266535, ENSG00000266575, ENSG00000266673, ENSG00000266771, ENSG00000266786, ENSG00000266824, ENSG00000266844, ENSG00000266865,
ENSG00000266885, ENSG00000266904, ENSG00000266907, ENSG00000266913, ENSG00000266929, ENSG00000266933, ENSG00000266950, ENSG00000266955, ENSG00000266969, ENSG00000267001, ENSG00000267002, ENSG00000267036, ENSG00000267046, ENSG00000267047, ENSG00000267059, ENSG00000267082, ENSG00000267084, ENSG00000267099, ENSG00000267110, ENSG00000267120, ENSG00000267121, ENSG00000267125, ENSG00000267129, ENSG00000267140, ENSG00000267142,
ENSG00000267144, ENSG00000267147, ENSG00000267150, ENSG00000267153, ENSG00000267162, ENSG00000267166, ENSG00000267179, ENSG00000267188, ENSG00000267191, ENSG00000267209, ENSG00000267227, ENSG00000267228, ENSG00000267239, ENSG00000267261, ENSG00000267265, ENSG00000267268, ENSG00000267278, ENSG00000267280, ENSG00000267282, ENSG00000267287, ENSG00000267299, ENSG00000267312, ENSG00000267314, ENSG00000267321, ENSG00000267322,
ENSG00000267325, ENSG00000267332, ENSG00000267334, ENSG00000267336, ENSG00000267340, ENSG00000267348, ENSG00000267360, ENSG00000267375, ENSG00000267385, ENSG00000267395, ENSG00000267408, ENSG00000267416, ENSG00000267417, ENSG00000267441, ENSG00000267446, ENSG00000267463, ENSG00000267472, ENSG00000267475, ENSG00000267477, ENSG00000267530, ENSG00000267532, ENSG00000267533, ENSG00000267552, ENSG00000267561, ENSG00000267592,
ENSG00000267594, ENSG00000267595, ENSG00000267598, ENSG00000267618, ENSG00000267629, ENSG00000267642, ENSG00000267658, ENSG00000267676, ENSG00000267699, ENSG00000267717, ENSG00000267737, ENSG00000267740, ENSG00000267745, ENSG00000267750, ENSG00000267751, ENSG00000267760, ENSG00000267764, ENSG00000267767, ENSG00000267778, ENSG00000267799, ENSG00000267827, ENSG00000267852, ENSG00000267858, ENSG00000267874, ENSG00000267881,
ENSG00000267905, ENSG00000267952, ENSG00000267986, ENSG00000267990, ENSG00000268061, ENSG00000268067, ENSG00000268080, ENSG00000268107, ENSG00000268133, ENSG00000268149, ENSG00000268153, ENSG00000268163, ENSG00000268173, ENSG00000268186, ENSG00000268230, ENSG00000268266, ENSG00000268267, ENSG00000268361, ENSG00000268364, ENSG00000268400, ENSG00000268510, ENSG00000268564, ENSG00000268643, ENSG00000268660, ENSG00000268669,
ENSG00000268723, ENSG00000268750, ENSG00000268751, ENSG00000268784, ENSG00000268790, ENSG00000268858, ENSG00000268869, ENSG00000268870, ENSG00000268889, ENSG00000268903, ENSG00000268957, ENSG00000268975, ENSG00000269019, ENSG00000269026, ENSG00000269032, ENSG00000269038, ENSG00000269054, ENSG00000269107, ENSG00000269110, ENSG00000269118, ENSG00000269139, ENSG00000269145, ENSG00000269148, ENSG00000269151, ENSG00000269153,
ENSG00000269179, ENSG00000269181, ENSG00000269242, ENSG00000269243, ENSG00000269303, ENSG00000269304, ENSG00000269388, ENSG00000269403, ENSG00000269460, ENSG00000269469, ENSG00000269471, ENSG00000269476, ENSG00000269495, ENSG00000269514, ENSG00000269516, ENSG00000269533, ENSG00000269547, ENSG00000269565, ENSG00000269580, ENSG00000269590, ENSG00000269646, ENSG00000269711, ENSG00000269741, ENSG00000269749, ENSG00000269755,
ENSG00000269800, ENSG00000269806, ENSG00000269811, ENSG00000269859, ENSG00000269921, ENSG00000269954, ENSG00000269961, ENSG00000269968, ENSG00000270024, ENSG00000270098, ENSG00000270136, ENSG00000270177, ENSG00000270204, ENSG00000270228, ENSG00000270269, ENSG00000270299, ENSG00000270316, ENSG00000270330, ENSG00000270332, ENSG00000270344, ENSG00000270352, ENSG00000270382, ENSG00000270405, ENSG00000270412, ENSG00000270419,
ENSG00000270427, ENSG00000270504, ENSG00000270533, ENSG00000270558, ENSG00000270560, ENSG00000270562, ENSG00000270570, ENSG00000270578, ENSG00000270593, ENSG00000270604, ENSG00000270607, ENSG00000270666, ENSG00000270673, ENSG00000270680, ENSG00000270689, ENSG00000270699, ENSG00000270702, ENSG00000270706, ENSG00000270708, ENSG00000270714, ENSG00000270718, ENSG00000270761, ENSG00000270775, ENSG00000270780, ENSG00000270781,
ENSG00000270799, ENSG00000270808, ENSG00000270812, ENSG00000270842, ENSG00000270872, ENSG00000270876, ENSG00000270889, ENSG00000270980, ENSG00000270982, ENSG00000270993, ENSG00000271002, ENSG00000271014, ENSG00000271022, ENSG00000271040, ENSG00000271049, ENSG00000271099, ENSG00000271109, ENSG00000271119, ENSG00000271192, ENSG00000271200, ENSG00000271240, ENSG00000271264, ENSG00000271275, ENSG00000271278, ENSG00000271307,
ENSG00000271309, ENSG00000271318, ENSG00000271335, ENSG00000271340, ENSG00000271343, ENSG00000271361, ENSG00000271362, ENSG00000271365, ENSG00000271370, ENSG00000271380, ENSG00000271412, ENSG00000271418, ENSG00000271443, ENSG00000271474, ENSG00000271483, ENSG00000271490, ENSG00000271494, ENSG00000271500, ENSG00000271536, ENSG00000271537, ENSG00000271538, ENSG00000271576, ENSG00000271581, ENSG00000271608, ENSG00000271616,
ENSG00000271677, ENSG00000271707, ENSG00000271711, ENSG00000271714, ENSG00000271741, ENSG00000271784, ENSG00000271849, ENSG00000271853, ENSG00000271855, ENSG00000271857, ENSG00000271880, ENSG00000271888, ENSG00000271918, ENSG00000271919, ENSG00000271938, ENSG00000271949, ENSG00000271959, ENSG00000271991, ENSG00000272053, ENSG00000272057, ENSG00000272068, ENSG00000272078, ENSG00000272081, ENSG00000272086, ENSG00000272104,
ENSG00000272139, ENSG00000272145, ENSG00000272146, ENSG00000272154, ENSG00000272162, ENSG00000272172, ENSG00000272192, ENSG00000272195, ENSG00000272205, ENSG00000272259, ENSG00000272269, ENSG00000272273, ENSG00000272274, ENSG00000272277, ENSG00000272282, ENSG00000272297, ENSG00000272305, ENSG00000272384, ENSG00000272410, ENSG00000272438, ENSG00000272446, ENSG00000272459, ENSG00000272502, ENSG00000272523, ENSG00000272524,
ENSG00000272525, ENSG00000272556, ENSG00000272562, ENSG00000272617, ENSG00000272619, ENSG00000272645, ENSG00000272647, ENSG00000272657, ENSG00000272662, ENSG00000272663, ENSG00000272677, ENSG00000272679, ENSG00000272692, ENSG00000272693, ENSG00000272710, ENSG00000272721, ENSG00000272734, ENSG00000272741, ENSG00000272752, ENSG00000272762, ENSG00000272772, ENSG00000272801, ENSG00000272822, ENSG00000272853, ENSG00000272869,
ENSG00000272888, ENSG00000272894, ENSG00000272896, ENSG00000272916, ENSG00000272921, ENSG00000272931, ENSG00000272933, ENSG00000272967, ENSG00000272969, ENSG00000272980, ENSG00000272989, ENSG00000272994, ENSG00000273004, ENSG00000273015, ENSG00000273025, ENSG00000273046, ENSG00000273047, ENSG00000273049, ENSG00000273062, ENSG00000273066, ENSG00000273084, ENSG00000273088, ENSG00000273106, ENSG00000273129, ENSG00000273137,
ENSG00000273142, ENSG00000273154, ENSG00000273155, ENSG00000273167, ENSG00000273171, ENSG00000273179, ENSG00000273184, ENSG00000273189, ENSG00000273217, ENSG00000273249, ENSG00000273257, ENSG00000273269, ENSG00000273270, ENSG00000273291, ENSG00000273297, ENSG00000273299, ENSG00000273331, ENSG00000273340, ENSG00000273341, ENSG00000273345, ENSG00000273432, ENSG00000273433, ENSG00000273472, ENSG00000273512, ENSG00000273536,
ENSG00000273537, ENSG00000273571, ENSG00000273596, ENSG00000273628, ENSG00000273654, ENSG00000273674, ENSG00000273677, ENSG00000273701, ENSG00000273720, ENSG00000273721, ENSG00000273724, ENSG00000273734, ENSG00000273782, ENSG00000273784, ENSG00000273796, ENSG00000273812, ENSG00000273908, ENSG00000273933, ENSG00000273961, ENSG00000273998, ENSG00000274086, ENSG00000274173, ENSG00000274197, ENSG00000274225, ENSG00000274259,
ENSG00000274265, ENSG00000274269, ENSG00000274310, ENSG00000274322, ENSG00000274396, ENSG00000274430, ENSG00000274468, ENSG00000274541, ENSG00000274547, ENSG00000274562, ENSG00000274594, ENSG00000274605, ENSG00000274647, ENSG00000274716, ENSG00000274717, ENSG00000274740, ENSG00000274760, ENSG00000274769, ENSG00000274775, ENSG00000274798, ENSG00000274823, ENSG00000274864, ENSG00000274874, ENSG00000274884, ENSG00000274915,
ENSG00000274922, ENSG00000274934, ENSG00000275011, ENSG00000275015, ENSG00000275029, ENSG00000275038, ENSG00000275110, ENSG00000275198, ENSG00000275294, ENSG00000275372, ENSG00000275381, ENSG00000275406, ENSG00000275419, ENSG00000275437, ENSG00000275468, ENSG00000275503, ENSG00000275515, ENSG00000275559, ENSG00000275589, ENSG00000275613, ENSG00000275630, ENSG00000275634, ENSG00000275645, ENSG00000275646, ENSG00000275673,
ENSG00000275674, ENSG00000275688, ENSG00000275811, ENSG00000275871, ENSG00000275929, ENSG00000275944, ENSG00000275948, ENSG00000276048, ENSG00000276067, ENSG00000276087, ENSG00000276089, ENSG00000276100, ENSG00000276109, ENSG00000276116, ENSG00000276140, ENSG00000276141, ENSG00000276185, ENSG00000276206, ENSG00000276210, ENSG00000276229, ENSG00000276302, ENSG00000276309, ENSG00000276431, ENSG00000276496, ENSG00000276528,
ENSG00000276538, ENSG00000276609, ENSG00000276627, ENSG00000276637, ENSG00000276680, ENSG00000276685, ENSG00000276690, ENSG00000276784, ENSG00000276805, ENSG00000276923, ENSG00000276945, ENSG00000276958, ENSG00000276991, ENSG00000277013, ENSG00000277040, ENSG00000277072, ENSG00000277108, ENSG00000277112, ENSG00000277119, ENSG00000277142, ENSG00000277269, ENSG00000277324, ENSG00000277357, ENSG00000277427, ENSG00000277444

Factor: ZBTB7A (zinc finger and BTB domain containing 7A)
